Gene set: Disorder of the genitourinary system
Species: Homo sapiens
Database: Enrichr library DisGeNET
Set type: genes associated with a disease
Resource: https://www.disgenet.org

Genes (9):
AASS, FSHR, ITGA6, ITGB4, MED12, NLRP7, PLEC, SFRP1, WT1-AS
